# sperm midpiece

Organism: Xenopus laevis
Source: Gene Ontology annotations
Aspect: cellular component
Evidence codes: ISS sequence or structural similarity

The highly organized segment of the sperm flagellum which begins at the connecting piece and is characterized by the presence of 9 outer dense fibers (ODFs) that lie outside each of the 9 outer axonemal microtubule doublets and by a sheath of mitochondria that encloses the ODFs and the axoneme; the midpiece terminates about one-fourth of the way down the sperm flagellum at the annulus, which marks the beginning of the principal piece.

Genes annotated directly (1):
- ccdc172.L (coiled-coil domain containing 172 L homeolog): located in, ISS

Identifier: GO:0097225
Parent terms: is a cellular anatomical structure; part of sperm flagellum
